Set: FLUNARIZINE
Species: Homo sapiens
Database: Harmonizome dataset DGIdb Drug Targets 2026
Link: https://dgidb.org/results?searchType=drug&searchTerms=FLUNARIZINE
Set type: drug
Association: protein-drug associations by data aggregation and curation
Measurement: association by data aggregation

Genes (9):
CALM1, CACNA1I, CACNA1G, CACNA1H, CACNA1A, HRH1, ATAD5, GMNN, EHMT2
